# combined oxidative phosphorylation deficiency 51

Organism: Homo sapiens
Source: GenCC gene-disease validity submissions

Genes (1):
- PTCD3 (pentatricopeptide repeat domain 3): moderate (autosomal recessive, Ambry Genetics); strong (autosomal recessive, Labcorp Genetics (formerly Invitae)) PMID:30607703 PMID:35094435; strong (autosomal recessive, PanelApp Australia) PMID:19427859 PMID:30607703

Identifier: MONDO:0033631
